NDUFC2-KCTD14 (Homo sapiens): relations recorded in curated interaction databases

NDUFC2-KCTD14 interacts with RAC1 (IntAct/BioGRID) [PMID 31980649].